TBA (M220)
Homo sapiens, Blood transcription modules (Li and others, 2014)

Genes (10):
AR, ELAPOR1, GRIN2B, KCNC3, NOS1AP, REEP1, SFN, SOX9, SPDEF, TFAP2A
